Gene list: MP_DISTENDED_URINARY_BLADDER
Species: Mus musculus
Database: MSigDB 2026.2.Mm, Mammalian Phenotype Ontology
Description: stretched musculomembranous organ that serves to collect and store urine excreted by the kidneys
Exact source: MP:0000539

Members (26):
Ids, Gstk1, Dmtf1, Hpse2, Dis3l2, Lmod1, Mcoln1, Dhcr7, Ar, Myocd, Cacna2d1, Myl9, Chrna3, Asah1, Chrm3, Myh11, Hgsnat, Htr3a, Sgsh, Elp1, Nmnat2, Neu1, Aga, Actg2, Uox,
Trp63
